# hereditary spherocytosis

Organism: Danio rerio
Source: Alliance of Genome Resources disease annotations
Evidence codes: IEA electronic annotation; TAS traceable author statement

A congenital hemolytic anemia characterized by the production of red blood cells with a sphere shape, rather than the normal biconcave disk shape.

Associated genes (17):
- slc4a4a (solute carrier family 4 member 4a): implicated via orthology, IEA based on BOR1 (Sce)
- ank1a (ankyrin 1, erythrocytic a): implicated via orthology, IEA based on ANK1 (Hsa)
- slc4a10b (solute carrier family 4 member 10b): implicated via orthology, IEA based on BOR1 (Sce)
- slc4a2a (solute carrier family 4 member 2a): implicated via orthology, IEA based on BOR1 (Sce)
- slc4a11 (solute carrier family 4 member 11): implicated via orthology, IEA based on BOR1 (Sce)
- ank1b (ankyrin 1, erythrocytic b): implicated via orthology, IEA based on ANK1 (Hsa)
- slc4a1a (solute carrier family 4 member 1a (Diego blood group)): implicated via orthology, IEA based on BOR1 (Sce), SLC4A1 (Hsa)
- slc4a3 (solute carrier family 4 member 3): implicated via orthology, IEA based on BOR1 (Sce)
- sptb (spectrin, beta, erythrocytic): implicated, TAS (tb237) PMID:11060238 | marker via orthology, IEA based on SPTB (Hsa)
- slc4a7 (solute carrier family 4 member 7): implicated via orthology, IEA based on BOR1 (Sce)
- slc4a4b (solute carrier family 4 member 4b): implicated via orthology, IEA based on BOR1 (Sce)
- slc4a5a (solute carrier family 4 member 5a): implicated via orthology, IEA based on BOR1 (Sce)
- slc4a2b (solute carrier family 4 member 2b): implicated via orthology, IEA based on BOR1 (Sce)
- klf1 (KLF transcription factor 1): implicated via orthology, IEA based on Klf1 (Mmu)
- slc4a1b (solute carrier family 4 member 1b (Diego blood group)): implicated via orthology, IEA based on BOR1 (Sce), SLC4A1 (Hsa)
- slc4a5b (solute carrier family 4 member 5b): implicated via orthology, IEA based on BOR1 (Sce)
- slc4a10a (solute carrier family 4 member 10a): implicated via orthology, IEA based on BOR1 (Sce)

Further genes annotated to more specific terms (1):
add2

Identifier: DOID:12971
Synonyms: acholuric jaundice; chronic acholuric jaundice; congenital hemolytic jaundice; congenital spherocytic hemolytic anemia; congenital spherocytosis; Debrie's familial haemolytic disease
Parent terms: is a obstructive jaundice; is a congenital hemolytic anemia
Child terms with annotated genes: hereditary spherocytosis type 1 (3); hereditary spherocytosis type 2 (1); hereditary spherocytosis type 4 (2)
